Compound: WAY-322780
Species: Homo sapiens
Database: Probes & Drugs

Targets (6):
- OFCHI-H: biochemical pActivity 7.56
- CHIB: cellular pActivity 6.98
- CHIA (chitinase acidic): biochemical pActivity 5.01
- RAB9A (RAB9A, member RAS oncogene family): biochemical pActivity 5.9
- CHIT1 (chitinase 1): biochemical pActivity 5.95
- RXFP1 (relaxin family peptide receptor 1): biochemical pActivity 4.6
